Organism: Macaca mulatta
Source: Gene Ontology annotations
Aspect: biological process
Evidence codes: IBA biological aspect of ancestor; IEA electronic annotation

Genes annotated directly (3):
- CHMP2A (charged multivesicular body protein 2A): involved in, IBA
- VPS4B (vacuolar protein sorting 4 homolog B): involved in, IEA; IBA
- CHMP2B (charged multivesicular body protein 2B): involved in, IBA

Genes annotated directly: involved in, IEA (10):
- CHMP4B (charged multivesicular body protein 4B)
- CHMP4C (charged multivesicular body protein 4C)
- DENND10 (DENN domain containing 10)
- LAPTM4B (lysosomal protein transmembrane 4 beta)
- PDCD6IP (programmed cell death 6 interacting protein)
- SNTB2 (syntrophin beta 2)
- SORT1 (sortilin 1)
- VPS28 (VPS28 subunit of ESCRT-I)
- VPS36 (vacuolar protein sorting 36 homolog)
- VPS4A (vacuolar protein sorting 4 homolog A)

Further genes annotated to more specific terms (16):
- A0A5F8A6J7
- PTPN23 (protein tyrosine phosphatase non-receptor type 23)
- VTA1 (vesicle trafficking 1)
- UBXN6 (UBX domain protein 6)
- SNX32 (sorting nexin 32)
- SNF8 (SNF8 subunit of ESCRT-II)
- A0A1D5QK65
- STAM (signal transducing adaptor molecule)
- RUFY4 (RUN and FYVE domain containing 4)
- MVB12A (multivesicular body subunit 12A)
- CHMP5 (charged multivesicular body protein 5)
- LYST (lysosomal trafficking regulator)
- CHMP7 (charged multivesicular body protein 7)
- CHMP6 (charged multivesicular body protein 6)
- VCP (valosin containing protein)
- VPS25 (vacuolar protein sorting 25 homolog)

GO term: endosome transport via multivesicular body sorting pathway
The directed movement of substances from endosomes to lysosomes or vacuoles by a pathway in which molecules are sorted into multivesicular bodies, which then fuse with the target compartment.
Identifier: GO:0032509
Synonyms: endosome transport via MVB sorting pathway
Parent terms: is a endosomal transport; is a multivesicular body sorting pathway
Child terms with annotated genes: endosome to lysosome transport via multivesicular body sorting pathway (7); late endosome to vacuole transport via multivesicular body sorting pathway (14)
